Transcription factor: ZNF787 (zinc finger protein 787)
Species: Homo sapiens
Database: ChEA3, ARCHS4 co-expression library
Content: the 300 genes whose expression follows the factor's most closely across public RNA-seq samples

Co-expressed genes (300):
U2AF2, ZNF865, ERF, NACC1, GNB2, SCAF1, KLF16, PPP6R1, RAB35, NELFB, ZNF598, CENPB, OGFR, TRIM28, CSNK1G2, SBNO2, PKN1, TMEM259, DVL1, DCAF15, MAP2K2, FBRSL1, IRAK1, UBE2M, DAZAP1,
FBXL19, SCRIB, FBRS, BAG6, PRKCSH, UPF1, SART1, TRAF7, CAPN15, INTS1, ATAD3A, HNRNPL, ZBTB7B, RPS6KA4, MAZ, PRR12, SLC2A4RG, HDGF, CLUH, VASP, AKT1S1, REXO1, RAVER1, SF3A2, PRPF19,
SH3BP5L, ARHGDIA, IRF2BP1, CTDNEP1, STRN4, TKT, MAP3K11, PPP1R12C, SLC4A2, CIC, MED25, GRK2, ESRRA, ATXN7L3, MOGS, PPP1R9B, NCLN, PCNX3, PBX2, APH1A, REPIN1, PPP1R14B, IMPDH1, PGAP6, PRRC2A,
SDF4, MARK2, AKT1, STK11, LMNB2, HNRNPUL1, GATAD2A, VARS1, DNM2, BTBD2, CARM1, EEF2, SZRD1, SNRNP70, CHMP4B, GSK3A, MGAT4B, INPPL1, EHBP1L1, SMG5, ALYREF, ANAPC2, UBALD1, GRINA, CSK,
TAOK2, ZYX, SH3BP1, POLRMT, GRK6, SEPTIN9, PNPLA6, RAB1B, RAB5C, RPL28, TFE3, DDX54, EFHD2, NADK, MBOAT7, BAX, CAPNS1, MLLT1, GIPC1, DUS1L, MAFK, TOR4A, PES1, INO80E, HIRA,
MAPKAPK2, DHX34, CORO1B, CEBPB, CLASRP, BOP1, MTA2, ARFGAP1, RXRA, MTA1, LSM14B, ZNF768, CHERP, GNAI2, UBALD2, KIAA2013, CPSF1, PRKACA, NDOR1, ABHD17A, HNRNPAB, ACTN4, LASP1, XAB2, FLII,
SYMPK, CANT1, SH3GL1, NCOR2, SLC16A3, KDM5C, NUCB1, PTPA, SBF1, ARHGEF2, ARAP1, TELO2, ATP6V0C, ELF4, UBTF, KMT2B, PSMD3, SF1, CLCN7, TNRC18, ZNF777, ZNF282, SENP3, SLC25A10, RPL8,
PTPN23, YBX1, PHC2, RARA, DHX37, MID1IP1, LRRC59, PHRF1, H1-10, DAPK3, RPS9, POLD1, YKT6, LONP1, MAP7D1, CCDC71, CNOT3, PITPNM1, RBM42, WDTC1, SLC52A2, ZDHHC8, PLCB3, PLEKHM2, TGFB1,
EIF3B, EPN1, LMF2, PXN, SPI1, HCFC1, EIF4G1, SMARCD2, XPO6, ZDHHC18, G6PD, BCL9L, ARHGEF18, ABCD1, TCF3, PPP1R18, LRP10, TRIM25, DNAJC5, ISOC2, TTLL12, CHPF2, H2AX, MIDN, CPTP,
NOP9, ISY1-RAB43, UBE2S, CYBA, NOP53, RAB43, STK40, INCENP, USP19, HSF1, MYO9B, LRFN4, ATXN2L, PCBP1, CIZ1, PIEZO1, GANAB, MKNK2, PPDPF, USP5, SCYL1, WIZ, RNF40, NEURL4, AP3D1,
SLC38A10, MYBBP1A, UNC93B1, NIBAN2, GCN1, SF3A1, AP1S1, HNRNPUL2-BSCL2, NBEAL2, ERGIC1, ZMIZ2, RANGAP1, WDR81, TYK2, LAMP1, LMNB1, ACIN1, FURIN, ZFAND3, NOC2L, CDC34, GMIP, RAPGEF1, INF2, SACK1H,
CTDP1, RALY, CAPN1, SNRPA, ULK1, NECTIN2, TMUB1, CTDSP1, LEMD2, SRRT, PLXNB2, ZC3H7B, RECQL4, FSCN1, EML3, TCIRG1, TBC1D10B, MRPL12, ZNF512B, ARRB2, SAMD1, EIF5A, VPS37C, SUPT6H, AP5B1
